PMC10361908-10120 2023 1395 MOESM6 ESM.pdf-28-ENSG00000058729 RIOK2
Homo sapiens, Enrichr library Rummagene kinases

Study: PMC10361908
Set type: gene sets mined from supplementary tables of open-access papers
Resource: https://rummagene.com/

Genes (37):
ABCC3 BUB1B CD109 CLEC18A CLEC18B CLEC18C COQ5 CXADR CXXC1 CYP2C18 DCK DDAH1 FAM161B FBXO36 FGD5 FZD1 FZD7 GEMIN5 GNAQ HGD HMGCR HSPA13 JAZF1 KLF10 LONP2
MDP1 MYO5B NAAA NUP205 PDPR RBM45 SEMA3D TENT5B TYSND1 WHAMM ZDHHC11 ZDHHC11B
